sympathetic ophthalmia
Homo sapiens, Alliance of Genome Resources disease annotations

A panuveitis that is characterized by bilateral diffuse intraocular inflammation following penetrating trauma to an eye, has symptom blurry vision, watering, pain, and photophobia.

Identifier: DOID:12029
Synonyms: sympathetic ophthalmias; sympathetic uveitides; sympathetic uveitis
Parent terms: is a autoimmune disease of eyes, ear, nose and throat; is a panuveitis
Evidence codes: IAGP association of genotype and phenotype

Associated genes (1):
- HLA-DRB1 (major histocompatibility complex, class II, DR beta 1): implicated, IAGP PMID:9062965; IAGP PMID:11222331
